regulation of cytokine production involved in inflammatory response
Canis lupus familiaris, Gene Ontology annotations

Any process that modulates the frequency, rate or extent of cytokine production involved in inflammatory response.

Identifier: GO:1900015
Parent terms: is a regulation of cytokine production
Regulates: regulates cytokine production involved in inflammatory response
Child terms with annotated genes: negative regulation of cytokine production involved in inflammatory response (17); positive regulation of cytokine production involved in inflammatory response (16)
Aspect: biological process
Evidence codes: IEA electronic annotation; ISS sequence or structural similarity

Genes annotated directly (3):
- ALOX5 (arachidonate 5-lipoxygenase): involved in, IEA
- LEP (leptin): involved in, IEA; ISS
- NOS2 (nitric oxide synthase 2): involved in, IEA; ISS

Further genes annotated to more specific terms (33):
NOD2, CHRNA7, CARD9, IL17D, MEFV, MYD88, IL17REL, IL17RA, NFKBIA, CD6, ZFP36, MACIR, F2, PDCD4, HMOX1, MIR324, HIF1A, PYCARD, TLR4, ABCD1, IL6, ABCD2, ADCY7, IL17RB, RELA,
TLR3, APPL2, STAT3, APPL1, JAK2, IL17RE, IKBKB, CHID1
